Organism: Rattus norvegicus
Source: Gene Ontology annotations
Aspect: biological process
Evidence codes: IEA electronic annotation; ISO sequence orthology; ISS sequence or structural similarity

Genes annotated directly (5):
- Ahcyl1 (adenosylhomocysteinase-like 1): acts upstream of or within, ISO
- Ca2 (carbonic anhydrase 2): involved in, ISS; ISO
- Pdzk1 (PDZ domain containing 1): involved in, ISS; ISO
- Rab11b (RAB11B, member RAS oncogene family): involved in, ISS; ISO
- Stc1 (stanniocalcin 1): involved in, IEA; ISO

Further genes annotated to more specific terms (11):
- Slc26a6 (solute carrier family 26 member 6)
- Slc26a4 (solute carrier family 26 member 4)
- Mtor (mechanistic target of rapamycin kinase)
- Ca7 (carbonic anhydrase 7)
- Atp8b1 (ATPase phospholipid transporting 8B1)
- Gabre (gamma-aminobutyric acid type A receptor subunit epsilon)
- Trpv1 (transient receptor potential cation channel, subfamily V, member 1)
- Trpa1 (transient receptor potential cation channel, subfamily A, member 1)
- Hk1 (hexokinase 1)
- Slc26a9 (solute carrier family 26 member 9)
- Abcb1a (ATP binding cassette subfamily B member 1A)

GO term: regulation of monoatomic anion transport
Any process that modulates the frequency, rate or extent of the directed movement of anions, atoms or small molecules with a net negative charge into, out of or within a cell, or between cells, by means of some agent such as a transporter or pore.
Identifier: GO:0044070
Parent terms: is a regulation of monoatomic ion transport
Regulates: regulates monoatomic anion transport
Child terms with annotated genes: negative regulation of monoatomic anion transport (4); positive regulation of monoatomic anion transport (4); regulation of monoatomic anion transmembrane transport (6); regulation of iodide transport (2); regulation of chloride transport (5)
